Organism: Danio rerio
Source: Gene Ontology annotations
Aspect: biological process
Evidence codes: IBA biological aspect of ancestor; IEA electronic annotation

Genes annotated directly (3):
- lctla (lactase like a): involved in, IEA
- lctlb (lactase like b): involved in, IEA
- enosf1 (enolase superfamily member 1): involved in, IEA; IBA

Further genes annotated to more specific terms (43):
- gapdh (glyceraldehyde-3-phosphate dehydrogenase)
- tpi1a (triosephosphate isomerase 1a)
- aldocb (aldolase, fructose-bisphosphate C, b)
- gaa (alpha glucosidase)
- galt (galactose-1-phosphate uridylyltransferase)
- wdr45b (WD repeat domain 45B)
- pfkpb (phosphofructokinase, platelet b)
- pkma (pyruvate kinase M1/2a)
- adpgk2 (ADP-dependent glucokinase 2)
- lct (lactase)
- pkmb (pyruvate kinase M1/2b)
- pfklb (phosphofructokinase, liver b)
- gk5 (glycerol kinase 5)
- treh (trehalase (brush-border membrane glycoprotein))
- agla (amylo-alpha-1,6-glucosidase and 4-alpha-glucanotransferase a)
- hkdc1 (hexokinase domain containing 1)
- insra (insulin receptor a)
- gale (UDP-galactose-4-epimerase)
- gpib (glucose-6-phosphate isomerase b)
- aldoca (aldolase, fructose-bisphosphate C, a)
- neu3.5 (sialidase 3 (membrane sialidase), tandem duplicate 5)
- eno4 (enolase 4)
- stbd1 (starch binding domain 1)
- man2c1 (mannosidase, alpha, class 2C, member 1)
- sord (sorbitol dehydrogenase)
- tpi1b (triosephosphate isomerase 1b)
- glb1l (galactosidase, beta 1 like)
- si:dkey-224e22.2 (si:dkey-224e22.2)
- pgam1b (phosphoglycerate mutase 1b)
- wipi2 (WD repeat domain, phosphoinositide interacting 2)
- aldob (aldolase, fructose-bisphosphate B)
- atg3 (autophagy related 3)
- pygmb (phosphorylase, glycogen, muscle b)
- pygb (phosphorylase, glycogen; brain)
- pfkpa (phosphofructokinase, platelet a)
- pfkmb (phosphofructokinase, muscle b)
- wdr45 (WD repeat domain 45)
- aglb (amylo-alpha-1,6-glucosidase and 4-alpha-glucanotransferase b)
- gck (glucokinase (hexokinase 4))
- pfkla (phosphofructokinase, liver a)
- becn1 (beclin 1, autophagy related)
- eno1a (enolase 1a, (alpha))
- gpia (glucose-6-phosphate isomerase a)

GO term: carbohydrate catabolic process
The chemical reactions and pathways resulting in the breakdown of carbohydrates, any of a group of organic compounds based of the general formula Cx(H2O)y.
Identifier: GO:0016052
Synonyms: carbohydrate breakdown; carbohydrate catabolism; carbohydrate degradation; catabolic carbohydrate metabolic process; catabolic carbohydrate metabolism
Parent terms: is a carbohydrate metabolic process; is a catabolic process
Child terms with annotated genes: polysaccharide catabolic process (10); glycolytic process (23); oligosaccharide catabolic process (4); alditol catabolic process (2); monosaccharide catabolic process (6)
